Transcription factor: EHF (ETS homologous factor) (part 1 of 2)
Species: Homo sapiens
Database: TFLink, small- and large-scale evidence

Targets (6027):
AAAS, AADAT, AAGAB, AAK1, AAMDC, AAMP, AAR2, AARS2, AARSD1, AATF, ABCA10, ABCA3, ABCA5, ABCB7, ABCB8, ABCB9, ABCC12, ABCC2, ABCC3, ABCD4, ABCF1, ABCF2, ABCF3, ABCG1, ABHD10,
ABHD11, ABHD12, ABHD14A-ACY1, ABHD17B, ABHD17C, ABHD18, ABHD2, ABHD4, ABHD6, ABL1, ABR, ABRACL, ABRAXAS1, ABT1, ACAA1, ACAA2, ACACA, ACAD10, ACAD11, ACAD9, ACADVL, ACAP3, ACBD3, ACBD5, ACD,
ACLY, ACO2, ACOT13, ACOT7, ACOT8, ACOX1, ACOX3, ACP2, ACP3, ACSL3, ACSM3, ACSS1, ACTBL2, ACTG1, ACTL10, ACTL6A, ACTMAP, ACTN1, ACTN3, ACTR1B, ACTR2, ACTR3C, ACTR6, ACTRT3, ACVR1,
ACY1, ACYP2, ADAM10, ADAM28, ADAM9, ADAMTS3, ADAP2, ADAT1, ADAT2, ADCY7, ADD3, ADGRD1, ADGRF1, ADGRF4, ADGRG1, ADGRG6, ADISSP, ADM, ADM5, ADO, ADPRHL1, ADPRM, ADPRS, ADRM1, ADSL,
ADTRP, AFF4, AFG1L, AFG2A, AFG2B, AFG3L2, AFTPH, AGAP1, AGBL2, AGBL3, AGBL5, AGFG1, AGGF1, AGL, AGO3, AGPAT1, AGPAT4, AHCY, AHCYL1, AHCYL2, AHI1, AHSA1, AIFM1, AIG1, AIMP1,
AIMP2, AIP, AIRIM, AK2, AK6, AK9, AKAP1, AKAP11, AKAP13, AKAP5, AKAP6, AKAP8, AKAP9, AKIRIN2, AKNA, AKR1B1, AKT1S1, AKT2, AKT3, AKTIP, ALAD, ALAS1, ALCAM, ALDH1A2, ALDH1L1,
ALDH3A1, ALDH3A2, ALDH3B1, ALDH3B2, ALDH9A1, ALDOA, ALG1, ALG10, ALG10B, ALG11, ALG13, ALG3, ALG9, ALKBH1, ALKBH5, ALKBH7, ALOX12, ALOX5AP, ALPK1, AMD1, AMDHD2, AMIGO2, AMIGO3, AMN1, AMOTL1,
AMOTL2, AMPD2, AMPD3, AMZ2, ANAPC5, ANG, ANGEL2, ANGPTL4, ANKFN1, ANKHD1, ANKHD1-EIF4EBP3, ANKIB1, ANKMY1, ANKRD1, ANKRD11, ANKRD12, ANKRD13A, ANKRD13D, ANKRD17, ANKRD18A, ANKRD2, ANKRD22, ANKRD24, ANKRD27, ANKRD28,
ANKRD34A, ANKRD36, ANKRD37, ANKRD40, ANKRD40CL, ANKRD42, ANKRD44, ANKRD46, ANKRD49, ANKRD53, ANKRD54, ANKS1A, ANKS3, ANKS6, ANKZF1, ANLN, ANO10, ANO6, ANO8, ANO9, ANP32B, ANP32E, ANXA11, ANXA2, ANXA2R,
ANXA4, AOC1, AOPEP, AOX1, AP1AR, AP1B1, AP1G1, AP1G2, AP1M1, AP1M2, AP2A1, AP2B1, AP2M1, AP2S1, AP3B1, AP3B2, AP3D1, AP3S1, AP3S2, AP4E1, AP4M1, AP5M1, AP5Z1, APAF1, APBA2,
APBA3, APBB2, APCDD1L, APEH, APEX2, APH1A, APLF, APMAP, APOBEC3B, APOBEC3H, APOD, APOL2, APOM, APOO, APPL2, APRT, APTX, AQP10, AQR, ARAP1, ARB2A, AREL1, ARF1, ARF4, ARF5,
ARF6, ARFGAP1, ARFGEF2, ARFIP1, ARFIP2, ARFRP1, ARG2, ARGLU1, ARHGAP1, ARHGAP12, ARHGAP19, ARHGAP26, ARHGAP27, ARHGAP32, ARHGAP4, ARHGAP5, ARHGDIB, ARHGEF1, ARHGEF10, ARHGEF18, ARHGEF2, ARHGEF28, ARHGEF3, ARHGEF37, ARHGEF39,
ARHGEF7, ARHGEF9, ARID1A, ARID3B, ARID4A, ARID4B, ARID5A, ARID5B, ARIH1, ARK2N, ARL14EP, ARL15, ARL16, ARL2BP, ARMC10, ARMC3, ARMC5, ARMC7, ARMCX5, ARMH3, ARNT, ARNT2, ARPC1A, ARPC2, ARPC3,
ARPC4, ARPC4-TTLL3, ARPC5, ARPC5L, ARPP19, ARRDC1, ARRDC2, ARRDC3, ARSA, ARV1, ASAH1, ASAH2B, ASAP2, ASB1, ASB3, ASB7, ASB8, ASCC2, ASCC3, ASF1B, ASIC1, ASPH, ASPHD1, ASPHD2, ASPM,
ASPSCR1, ASTE1, ASXL1, ASXL2, ATAD1, ATAD2, ATAD3A, ATAD3C, ATAD5, ATF3, ATF5, ATF6, ATF6B, ATF7-NPFF, ATF7IP, ATG10, ATG101, ATG12, ATG16L1, ATG16L2, ATG3, ATG4A, ATG4C, ATG5, ATG7,
ATG9A, ATG9B, ATIC, ATM, ATN1, ATOSB, ATP10B, ATP11C, ATP13A1, ATP13A4, ATP23, ATP2A2, ATP2B4, ATP2C1, ATP5F1A, ATP5F1B, ATP5F1C, ATP5MC2, ATP5MC3, ATP5MJ, ATP5PF, ATP6V0A1, ATP6V0B, ATP6V0D1, ATP6V0E1,
ATP6V1D, ATP6V1E1, ATP6V1E2, ATP6V1G2, ATP6V1G2-DDX39B, ATP6V1H, ATP7A, ATP7B, ATP8A1, ATP8B1, ATP8B2, ATP9B, ATPAF2, ATPSCKMT, ATR, ATXN10, ATXN1L, ATXN2, ATXN7, ATXN7L1, ATXN7L3, ATXN7L3B, AUNIP, AUP1, AURKA,
AURKAIP1, AVL9, AVPI1, AXDND1, AZI2, AZIN2, B2M, B3GALT4, B3GAT3, B3GNT3, B3GNT5, B4GALNT3, B4GALT1, B4GALT4, BABAM1, BACH1, BACH2, BAD, BAG1, BAG3, BAG4, BAG6, BAHD1, BAIAP2, BAK1,
BANF1, BAP1, BAP18, BAX, BAZ1A, BAZ2A, BAZ2B, BBC3, BBOF1, BBS10, BBS12, BBS4, BBS5, BBX, BCAP29, BCAP31, BCAR3, BCAT2, BCCIP, BCDIN3D, BCKDHA, BCL2A1, BCL2L1, BCL2L12, BCL2L13,
BCL2L14, BCL2L2, BCL3, BCL6, BCL7B, BCLAF1, BCS1L, BDH1, BDKRB2, BECN1, BEGAIN, BEST3, BET1, BET1L, BFAR, BICDL2, BIN1, BIN3, BIRC2, BIRC3, BKGD, BLCAP, BLM, BLNK, BLOC1S1,
BLOC1S2, BLOC1S3, BLOC1S4, BLOC1S5, BLOC1S5-TXNDC5, BLTP1, BLTP2, BLZF1, BMI1, BMP1, BMP6, BMS1, BMX, BNIP3L, BOD1, BOD1L1, BOLA1, BOP1, BORA, BORCS5, BORCS7, BORCS7-ASMT, BPGM, BPHL, BPNT1,
BRAP, BRCA1, BRCA2, BRD10, BRD2, BRD8, BRF1, BRI3, BRI3BP, BRINP2, BRINP3, BRIX1, BRME1, BRMS1, BRMS1L, BRWD1, BSCL2, BSG, BST2, BTBD10, BTBD8, BTF3, BTF3L4, BTG1, BTK,
BTN2A1, BTN3A2, BTN3A3, BTRC, BUB3, BUD13, BUD31, BZW1, C10orf143, C11orf24, C11orf52, C11orf71, C11orf91, C11orf98, C12orf57, C12orf76, C15orf62, C17orf75, C18orf21, C18orf32, C19orf33, C19orf38, C19orf44, C19orf53, C1D,
C1GALT1, C1orf105, C1orf122, C1orf174, C1orf226, C1orf50, C1orf74, C1QBP, C1QTNF7, C1RL, C22orf23, C22orf46P, C2CD2L, C2CD3, C2CD5, C2orf42, C2orf68, C2orf69, C2orf76, C3orf38, C4orf46, C4orf51, C5AR1, C5orf15, C5orf22,
C5orf34, C5orf52, C5orf63, C6orf120, C6orf132, C6orf141, C6orf52, C6orf62, C6orf89, C7orf25, C8orf33, C8orf44, C8orf48, C8orf76, C9orf72, C9orf85, CA13, CA14, CA2, CAAP1, CAB39, CAB39L, CABLES2, CACNA1A, CACNB3,
CACTIN, CACYBP, CAGE1, CALM1, CALM2, CALM3, CALML4, CALR3, CAMK1D, CAMK2B, CAMKMT, CAMP, CAMSAP2, CAMTA1, CANT1, CANX, CAPG, CAPN1, CAPN10, CAPN12, CAPN8, CAPS2, CAPZA1, CARD10, CARD6,
CARD8, CARF, CARHSP1, CARNMT1, CARS1, CARS2, CASD1, CASKIN2, CASP1, CASP10, CASP4, CASP5, CASP7, CASP8, CASP9, CAST, CATSPER1, CATSPERG, CAVIN2, CAVIN3, CBFA2T2, CBLB, CBLL1, CBR4, CBX5,
CC2D1A, CCAR1, CCAR2, CCBE1, CCDC102B, CCDC107, CCDC121, CCDC125, CCDC126, CCDC13, CCDC134, CCDC137, CCDC14, CCDC142, CCDC15, CCDC157, CCDC159, CCDC163, CCDC174, CCDC184, CCDC191, CCDC192, CCDC22, CCDC25, CCDC28A,
CCDC28A-AS1, CCDC34, CCDC47, CCDC51, CCDC57, CCDC59, CCDC6, CCDC60, CCDC61, CCDC62, CCDC71, CCDC71L, CCDC77, CCDC8, CCDC82, CCDC85B, CCDC86, CCDC88B, CCDC88C, CCDC9, CCDC90B, CCDC91, CCDC97, CCDC9B, CCM2,
CCN1, CCN2, CCNB3, CCND1, CCND3, CCNDBP1, CCNG1, CCNG2, CCNH, CCNI, CCNI2, CCNJL, CCNK, CCNL1, CCNL2, CCNO, CCNT1, CCNT2, CCNY, CCNYL1, CCPG1, CCR1, CCSER2, CCT2, CCT5,
CCT6B, CCT7, CCT8, CCZ1, CCZ1B, CD109, CD163L1, CD164, CD22, CD274, CD2BP2, CD320, CD37, CD4, CD40, CD44, CD46, CD59, CD63, CD68, CD70, CD82, CDC123, CDC14B, CDC20,
CDC25B, CDC25C, CDC26, CDC27, CDC37, CDC40, CDC42, CDC42BPA, CDC42EP4, CDC42SE1, CDC45, CDC73, CDCA3, CDCA4, CDCA5, CDCA8, CDCP1, CDCP2, CDH11, CDH3, CDH5, CDHR2, CDHR3, CDIN1, CDIPT,
CDK1, CDK11A, CDK12, CDK13, CDK16, CDK17, CDK18, CDK19, CDK2, CDK20, CDK4, CDK5, CDK5RAP1, CDK5RAP2, CDK5RAP3, CDK6, CDK7, CDK8, CDKAL1, CDKL1, CDKL3, CDKL5, CDKN2A, CDNF, CDR2,
CDR2L, CDS2, CEBPZ, CELF1, CELF2, CELSR1, CEMIP2, CENPC, CENPF, CENPL, CENPM, CENPO, CENPP, CENPQ, CENPT, CEP104, CEP112, CEP120, CEP128, CEP135, CEP15, CEP152, CEP164, CEP192, CEP20,
CEP290, CEP350, CEP44, CEP55, CEP57, CEP57L1, CEP63, CEP70, CEP83, CEP89, CEP95, CEP97, CERS2, CERS4, CERT1, CES2, CFAP119, CFAP20, CFAP251, CFAP263, CFAP298, CFAP298-TCP10L, CFAP418, CFAP53, CFAP57,
CFAP58, CFAP61, CFAP97, CFAP97D1, CFB, CFDP1, CFH, CFL1, CFL2, CFLAR, CFTR, CGAS, CGGBP1, CHAC1, CHAC2, CHCHD2, CHCHD5, CHCHD6, CHCT1, CHD1, CHD2, CHD3, CHD7, CHD8, CHD9,
CHEK1, CHEK2, CHERP, CHFR, CHMP1A, CHMP1B, CHMP2A, CHMP2B, CHMP3, CHMP4A, CHMP4B, CHMP4C, CHMP5, CHMP7, CHN1, CHN2, CHORDC1, CHPF, CHPF2, CHRM3, CHRNB1, CHST11, CHST15, CHST4, CHURC1,
CHURC1-FNTB, CIAO1, CIAO2A, CIAO2B, CIAO3, CIART, CIC, CIPC, CIRBP, CIRSR, CISD1, CISD3, CISH, CKLF, CKS2, CLASP1, CLASRP, CLCA2, CLCA4, CLCF1, CLDN12, CLDN2, CLDN23, CLDN4, CLDN7,
CLEC16A, CLEC2B, CLHC1, CLIC1, CLINT1, CLIP1, CLIP4, CLK2, CLMB, CLMP, CLN3, CLN6, CLN8, CLNS1A, CLOCK, CLPP, CLPTM1, CLPX, CLRN3, CLTA, CLTC, CMC1, CMC2, CMKLR2, CMPK1,
CMPK2, CMSS1, CMTR2, CNBD2, CNDP2, CNIH3, CNKSR1, CNN3, CNOT1, CNOT10, CNOT12, CNOT2, CNOT3, CNOT4, CNOT7, CNOT8, CNPPD1, CNRIP1, CNST, CNTD1, CNTRL, COA3, COA4, COA5, COA6,
COASY, COBLL1, COG3, COG4, COG7, COG8, COIL, COL14A1, COL16A1, COL17A1, COL25A1, COL7A1, COL8A1, COMMD3, COMMD4, COMMD5, COMMD6, COP1, COPA, COPB1, COPB2, COPE, COPG1, COPS2, COPS3,
COPS5, COPS7A, COQ10A, COQ10B, COQ2, COQ4, COQ8A, COQ8B, CORO1B, CORO1C, CORO2A, CORO7, COTL1, COX14, COX15, COX16, COX17, COX18, COX19, COX20, COX4I1, COX5B, COX6A1, COX6B1, COX6B2,
COX7A2, COX7A2L, COX7C, COX8A, CPA3, CPA4, CPD, CPEB3, CPEB4, CPLANE2, CPM, CPNE1, CPNE8, CPOX, CPQ, CPSF1, CPSF3, CPSF7, CPT2, CRACDL, CRADD, CRB3, CRCP, CREB1, CREB3,
CREB3L4, CREBBP, CREBL2, CREBRF, CREBZF, CRELD1, CREM, CRIM1, CRIP2, CRIPAK, CRIPT, CRIPTO, CRISP3, CRISPLD2, CRKL, CRNKL1, CROT, CRTC2, CRY1, CRYBA2, CRYL1, CRYZ, CRYZL1, CS, CSDE1,
CSF2RA, CSGALNACT1, CSK, CSKMT, CSNK1A1, CSNK1D, CSNK1E, CSNK1G1, CSNK1G2, CSNK1G3, CSNK2A1, CSNK2B, CSPP1, CSRP1, CSTA, CSTF1, CSTF2, CSTF3, CT62, CTBP2, CTDNEP1, CTDP1, CTDSP2, CTDSPL2, CTNNBIP1,
CTNNBL1, CTNND1, CTNS, CTSB, CTSC, CTSD, CTSS, CTSZ, CTTNBP2NL, CTU1, CUEDC1, CUEDC2, CUL2, CUL3, CUL5, CUL7, CUL9, CUTA, CUTC, CWC15, CWC25, CWC27, CWF19L1, CXCL16, CXCL2,
CXCL8, CXCR1, CXCR2, CXXC1, CYB561A3, CYB561D1, CYB561D2, CYB5A, CYB5B, CYB5D2, CYB5R2, CYB5R4, CYBA, CYBC1, CYFIP1, CYGB, CYP11A1, CYP1B1, CYP20A1, CYP2E1, CYP2R1, CYP39A1, CYP46A1, CYP4F11, CYREN,
CYRIB, CYSRT1, CYTH1, CYTH2, CYTH4, DAAM1, DAB1, DACT1, DAD1, DAGLB, DALRD3, DAPK2, DAPK3, DAPP1, DARS2, DAW1, DAXX, DAZAP2, DBF4B, DBI, DBNDD2, DBNL, DBT, DCAF1, DCAF11,
DCAF13, DCAF16, DCAF4, DCAKD, DCBLD1, DCBLD2, DCDC2, DCLK1, DCLRE1C, DCP1A, DCP2, DCPH1, DCST2, DCTN3, DCTN5, DCTN6, DCTPP1, DCUN1D4, DCUN1D5, DDA1, DDAH1, DDB1, DDB2, DDI2, DDIAS,
DDIT3, DDIT4, DDIT4L, DDOST, DDR1, DDX10, DDX11, DDX19B, DDX21, DDX23, DDX24, DDX25, DDX27, DDX31, DDX39B, DDX3X, DDX41, DDX42, DDX46, DDX47, DDX49, DDX5, DDX50, DDX51, DDX54,
DDX55, DDX56, DDX59, DDX60L, DEAF1, DECR1, DEDD, DEDD2, DEF6, DEK, DELE1, DEMA1, DENND11, DENND1B, DENND2B, DENND3, DENND4A, DENND6A, DENR, DEPDC1B, DEPDC5, DERA, DERL2, DFFA, DFFB,
DGKA, DGKD, DGKE, DGKH, DGLUCY, DGUOK, DHCR7, DHDDS, DHFR, DHFR2, DHPS, DHRS12, DHTKD1, DHX16, DHX29, DHX32, DHX33, DHX34, DHX36, DHX37, DHX38, DHX40, DHX8, DHX9, DIABLO,
DIAPH1, DICER1, DIDO1, DIMT1, DIP2B, DIPK2A, DIS3, DIS3L, DIS3L2, DISC1, DIXDC1, DKK1, DKKL1, DLG1, DLG4, DLGAP4, DLGAP5, DLL1, DLST, DLX2, DLX4, DMAC2, DMAC2L, DMAP1, DMBT1,
DMKN, DMTF1, DMXL1, DMXL2, DNAAF19, DNAAF4, DNAAF5, DNAAF8, DNAAF9, DNAH10, DNAH6, DNAH7, DNAI1, DNAI4, DNAI7, DNAJA1, DNAJA3, DNAJB1, DNAJB14, DNAJB2, DNAJB9, DNAJC10, DNAJC14, DNAJC16, DNAJC19,
DNAJC2, DNAJC25, DNAJC25-GNG10, DNAJC27, DNAJC4, DNAL1, DNASE1L1, DNLZ, DNM1, DNM1L, DNM2, DNMBP, DNMT1, DNTTIP1, DNTTIP2, DOCK10, DOCK4, DOCK5, DOCK7, DORIP1, DPAGT1, DPH2, DPH5, DPM1, DPM2,
DPP3, DPP4, DPP8, DPP9, DPY19L3, DPY30, DPYD, DPYSL2, DPYSL3, DR1, DRC12, DRC3, DRC4, DRC9, DRG2, DROSHA, DSCC1, DSE, DTD1, DTL, DTNA, DTWD1, DTWD2, DUS2, DUS3L,
DUSP10, DUSP11, DUSP14, DUSP16, DUSP19, DUSP23, DUSP3, DUSP6, DUSP8, DXO, DYNC1I2, DYNC1LI1, DYNC2I2, DYNLRB1, DYNLRB2, DYNLT2, DYRK2, DZANK1, E2F2, E2F3, E2F4, E2F6, E2F7, E2F8, EAF1,
EAF2, EAPP, EARS2, EBAG9, EBNA1BP2, ECD, ECE1, ECE2, ECH1, ECHDC1, ECI1, ECPAS, ECT2, EDA2R, EDARADD, EDC3, EDC4, EDEM1, EDEM2, EDEM3, EDNRA, EDRF1, EEA1, EED, EEF1A1,
EEF1AKMT3, EEF1AKMT4, EEF1AKMT4-ECE2, EEF1B2, EEF1G, EEF2K, EEFSEC, EEIG2, EEPD1, EFCAB11, EFCAB14, EFCAB5, EFCAB6, EFCAB7, EFCAB8, EFEMP2, EFHB, EFHC1, EFNA3, EFNA4, EFNA5, EFNB1, EFTUD2, EGLN1, EGLN2,
EGR2, EGR3, EHBP1, EHD1, EHD2, EHD4, EHF, EHHADH, EHMT1, EID1, EIF1, EIF1AD, EIF1B, EIF2A, EIF2AK1, EIF2AK3, EIF2AK4, EIF2B1, EIF2B2, EIF2B4, EIF2B5, EIF2S1, EIF3D, EIF3E, EIF3F,
EIF3G, EIF3H, EIF3I, EIF3K, EIF3L, EIF3M, EIF4A1, EIF4A2, EIF4B, EIF4E2, EIF4ENIF1, EIF4G1, EIF4G2, EIF4G3, EIF5, EIF5A2, EIF6, ELAC2, ELAVL2, ELF1, ELF2, ELK3, ELL, ELL2, ELL3,
ELMO1, ELMO2, ELMO3, ELMOD2, ELOC, ELOF1, ELOVL1, ELOVL6, ELP2, ELP3, ELP5, EMB, EMC3, EMC4, EMC6, EMC7, EMC8, EME2, EMG1, EML2, EML6, EMSY, ENAH, ENC1, ENDOV,
ENKUR, ENO1, ENO3, ENPP3, ENSA, ENTPD6, ENTPD7, ENTR1, EOMES, EP300, EP400P1, EPAS1, EPB41L1, EPB41L2, EPB41L4A, EPB41L5, EPDR1, EPHA2, EPHB1, EPHB4, EPHX3, EPM2AIP1, EPN1, EPN3, EPS8,
EPS8L2, EPS8L3, ERAP1, ERAP2, ERBB2, ERBIN, ERC1, ERCC1, ERCC3, ERCC4, ERCC5, ERCC6L2, ERCC8, ERF, ERGIC1, ERGIC2, ERGIC3, ERH, ERI1, ERI2, ERICH1, ERICH6, ERLIN1, ERLN, ERMARD,
ERN1, ERO1A, ERP27, ERP44, ERV3-1, ERVK3-1, ESCO1, ESCO2, ESR2, ESRP2, ESRRA, ESYT1, ESYT2, ETAA1, ETF1, ETFA, ETFB, ETFBKMT, ETFDH, ETFRF1, ETS2, ETV1, ETV3, ETV6, ETV7,
EVA1C, EVI2B, EVPLL, EWSR1, EXD2, EXD3, EXOC1, EXOC2, EXOC3, EXOC5, EXOC6, EXOC7, EXOC8, EXOSC1, EXOSC3, EXOSC4, EXOSC5, EXOSC7, EXTL2, EXTL3, EYA1, EYA2, EYA3, EYS, F11R,
F2RL1, FAABTP, FAAP24, FABP4, FADD, FADS2, FAF2, FAM110A, FAM110C, FAM111A, FAM114A2, FAM117B, FAM120AOS, FAM120B, FAM13A, FAM149B1, FAM162A, FAM168A, FAM174A, FAM174B, FAM174C, FAM187A, FAM204A, FAM218A, FAM219A,
FAM222A, FAM222B, FAM227B, FAM228B, FAM229B, FAM234A, FAM32A, FAM3D, FAM50B, FAM53C, FAM76B, FAM81A, FAM8A1, FAN1, FANCA, FANCC, FANCD2, FANCI, FANCL, FANCM, FANK1, FAR2, FAS, FASTKD1, FASTKD2,
FASTKD3, FASTKD4, FASTKD5, FAU, FAXDC2, FBL, FBLIM1, FBLN7, FBRS, FBXL12, FBXL13, FBXL14, FBXL16, FBXL17, FBXL19, FBXL2, FBXL5, FBXL6, FBXL7, FBXL8, FBXL9P, FBXO11, FBXO15, FBXO16, FBXO22,
FBXO24, FBXO25, FBXO27, FBXO33, FBXO34, FBXO36, FBXO38, FBXO41, FBXO42, FBXO45, FBXO46, FBXO48, FBXO7, FBXO8, FBXO9, FBXW11, FBXW2, FBXW7, FCF1, FCHSD2, FCSK, FDFT1, FDPS, FDX2, FDXR,
FEM1A, FEM1B, FEN1, FERMT1, FERMT2, FERRY3, FEZ2, FFAR4, FGF12, FGF7, FGFR1, FGFR1OP2, FGFR4, FGGY, FHIP1A, FHIP1B, FHL2, FHL3, FHOD3, FIBP, FICD, FIG4, FIRRM, FIS1, FIZ1,
FJX1, FKBP11, FKBP14, FKBP1A, FKBP2, FKBP3, FKTN, FLAD1, FLCN, FLI1, FLII, FLOT1, FLVCR2, FLYWCH2, FMC1, FMO4, FMO5, FN1, FNBP1, FNDC3A, FNTA, FNTB, FOS, FOSB, FOSL2,
FOXA3, FOXC1, FOXC2, FOXJ3, FOXL1, FOXN2, FOXP1, FOXRED1, FPGS, FPGT, FRA10AC1, FRAT2, FRG1, FRK, FRMD4A, FRMD4B, FRMD6, FRRS1, FRYL, FSAF1, FSBP, FSCN1, FSIP1, FST, FTCDNL1,
FTSJ3, FUBP3, FUCA1, FUS, FUT3, FUT6, FUZ, FXYD3, FYB1, FYRD1, FYTTD1, FZD1, FZD4, FZD8, FZR1, G0S2, G2E3, G3BP1, G3BP2, G6PC3, GABARAP, GABARAPL1, GABPA, GABPB2, GABRE,
GAD1, GAK, GALC, GALE, GALK2, GALNT10, GALNT12, GALNT4, GALNT5, GALNT7, GALT, GANC, GAPDH, GAPVD1, GAR1, GARNL3, GARRE1, GARS1, GART, GAS2, GAS7, GATAD1, GATAD2A, GATAD2B, GATC,
GATM, GBA1, GBA2, GBE1, GBF1, GBP1, GBP2, GBP3, GBP5, GCA, GCC1, GCC2, GCHFR, GCLM, GCN1, GCNT2, GDAP1, GDAP2, GDF15, GDF5-AS1, GDF9, GDPD4, GDPGP1, GEMIN6, GEN1,
GFI1B, GFM1, GFM2, GFOD2, GFPT1, GFPT2, GFUS, GGA1, GGCX, GGPS1, GHDC, GHITM, GHR, GID4, GID8, GIN1, GINS4, GJB2, GJB3, GJB4, GJC1, GLA, GLDC, GLE1, GLI3,
GLIPR1, GLIPR1L2, GLIS3, GLRX, GLRX3, GLS2, GLT8D1, GLT8D2, GLUL, GLYCTK, GMDS, GMPPB, GMPR2, GNAI1, GNAI2, GNAI3, GNAL, GNAT2, GNB2, GNB5, GNG5, GNL3, GNL3L, GNPAT, GNS,
GOLGA1, GOLGA2, GOLGA3, GOLGA5, GOLGB1, GOLM1, GOLM2, GOLPH3, GOLPH3L, GOLT1B, GON4L, GON7, GOPC, GORASP2, GOSR1, GOSR2, GOT1, GPAA1, GPALPP1, GPANK1, GPATCH11, GPATCH2, GPATCH4, GPATCH8, GPBP1,
GPD2, GPHN, GPI, GPN1, GPN2, GPNMB, GPR107, GPR108, GPR137, GPR146, GPR155, GPR160, GPR180, GPR19, GPR21, GPR39, GPR63, GPR87, GPS2, GPSM3, GPT2, GPX1, GPX2, GPX8, GRAMD1A,
GRAMD1B, GRAMD1C, GRB2, GRB7, GRHL3, GRIPAP1, GRK2, GRK6, GRM1, GRPEL2, GRWD1, GSAP, GSDMC, GSDMD, GSE1, GSPT1, GSTCD, GSTO1, GSTP1, GSTZ1, GTF2A1, GTF2A2, GTF2B, GTF2E2, GTF2F1,
GTF2H1, GTF2H2C, GTF2H3, GTF2H4, GTF2IRD1, GTF2IRD2B, GTF3C1, GTF3C3, GTF3C4, GTF3C5, GTPBP10, GTPBP3, GTPBP4, GTPBP8, GTSE1, GUCD1, GUF1, GUK1, GULP1, GVQW3, GXYLT2, GYG1, GYS1, H1-1, H1-4,
H2AC11, H2AC12, H2AC6, H2BC12, H2BC15, H2BC17, H2BC21, H2BC4, H3-3A, H3C1, H4C1, HABP2, HACL2, HADHA, HADHB, HAPLN1, HARS1, HARS2, HAUS2, HAUS6, HAVCR2, HAX1, HBP1, HCAR2, HCCS,
HCFC2, HCLS1, HDAC1, HDAC3, HDAC4, HDAC5, HDAC7, HDAC9, HDDC2, HDGF, HDGFL2, HDHD3, HDLBP, HEATR1, HEATR5B, HEBP1, HEBP2, HECTD1, HECTD2, HELB, HELLS, HELQ, HELZ, HERC1, HERC3,
HERC5, HERPUD2, HES1, HEXA, HEXIM1, HEXIM2, HGS, HGSNAT, HHAT, HIBADH, HIBCH, HIF1AN, HIGD2A, HIGD2B, HIKESHI, HINT1, HINT2, HIPK1, HIRIP3, HK1, HLA-A, HLA-DMA, HLA-F, HM13, HMBOX1,
HMCES, HMG20A, HMG20B, HMGB1, HMGB2, HMGCL, HMGCR, HMGN1, HMGN2, HMGN4, HMGN5, HMGXB3, HMOX2, HMSD, HNF4A, HNF4G, HNMT, HNRNPA0, HNRNPA1, HNRNPAB, HNRNPD, HNRNPF, HNRNPH2, HNRNPL, HNRNPR,
HNRNPUL1, HNRNPUL2, HNRNPUL2-BSCL2, HOMER1, HOMER2, HOMEZ, HOOK2, HOXA10, HOXA3, HOXA4, HOXA6, HOXA7, HOXA9, HOXB4, HOXB6, HP1BP3, HPF1, HPS1, HPS3, HPS4, HPS5, HPS6, HPSE, HRAS, HRH1,
HROB, HS2ST1, HS6ST2, HSBP1, HSD11B1L, HSD17B11, HSD17B4, HSD17B6, HSF1, HSF2, HSH2D, HSP90AA1, HSP90B1, HSPA12A, HSPA14, HSPA1A, HSPA1B, HSPA8, HSPA9, HSPB1, HSPBAP1, HSPBP1, HSPD1, HSPE1, HSPE1-MOB4,
HSPH1, HTR3A, HTRA2, HUS1, HYCC2, HYI, HYLS1, HYOU1, HYPK, IAH1, IBTK, ICE2, ID2, ID3, IDH1, IDH3A, IDH3B, IDH3G, IDI1, IDNK, IER2, IFI16, IFI35, IFI44, IFIH1,
IFIT1, IFIT5, IFITM1, IFITM2, IFNAR1, IFNB1, IFRD1, IFT140, IFT172, IFT20, IFT56, IFT70B, IGF1R, IGF2BP3, IGFL2, IGFLR1, IGHMBP2, IGHV3-64, IGSF9, IK, IKBIP, IKBKB, IKBKE, IKBKG, IKZF2,
IL11RA, IL17C, IL17RA, IL17RD, IL18, IL1B, IL1R1, IL1RAP, IL20RB, IL21R, IL23A, IL34, IL5, IL5RA, IL6R, IL7R, ILF2, ILF3, ILK, IMMT, IMP4, IMPA1, IMPA2, INAFM1, INAVA,
INCENP, ING1, ING3, ING4, INIP, INO80, INO80B, INO80B-WBP1, INO80C, INO80E, INPP1, INPP4A, INPP4B, INPP5K, INPPL1, INSIG2, INTS10, INTS12, INTS13, INTS14, INTS3, INTS4, INTS5, INTS7, INTS9,
INTU, INVS, IP6K2, IPCEF1, IPO11, IPO13, IPO4, IPO8, IPPK, IQANK1, IQCB1, IQCH, IQCK, IQCN, IQGAP1, IQGAP3, IRAG1, IRAK4, IREB2, IRF1, IRF2, IRF2BP1, IRF2BP2, IRF3, IRF7,
IRX5, ISCA2, ISCU, ISG15, ISG20, ISG20L2, ISL1, IST1, ISY1, ITFG2, ITGA1, ITGA3, ITGA5, ITGA7, ITGAV, ITGB1, ITGB1BP1, ITGB3BP, ITGB4, ITGB5, ITGB6, ITGB8, ITK, ITPA, ITPR1,
ITPR2, ITPRIP, ITPRIPL2, ITSN1, IVL, IVNS1ABP, IWS1, JADE1, JADE2, JDP2, JKAMP, JMJD4, JMJD6, JMJD8, JMY, JOSD1, JOSD2, JPT1, JRKL, JUNB, KALRN, KANK1, KANSL1, KANSL3, KATNB1,
KATNBL1, KATNIP, KBTBD2, KBTBD4, KBTBD6, KBTBD7, KCMF1, KCNAB2, KCNJ2, KCNK6, KCNQ2, KCTD10, KCTD13, KCTD16, KCTD3, KCTD5, KDM1A, KDM2A, KDM2B, KDM3A, KDM4A, KDM4B, KDM4C, KDM4D, KDM5A,
KDM5C, KEAP1, KHDC4, KIAA0319, KIAA0319L, KIAA0586, KIAA0753, KIAA0825, KIAA0930, KIAA1217, KIAA1328, KIAA1586, KIAA1755, KICS2, KIF11, KIF13A, KIF14, KIF18A, KIF18B, KIF20A, KIF20B, KIF23, KIF27, KIF2A, KIF3A,
KIF3B, KIF9, KIFC1, KIFC3, KIN, KIRREL3, KLC1, KLF5, KLF7, KLHDC10, KLHDC4, KLHDC8B, KLHDC9, KLHL10, KLHL18, KLHL2, KLHL20, KLHL22, KLHL27, KLHL28, KLHL3, KLK10, KLRC1, KLRG1, KMO,
KMT2B, KMT2D, KMT2E, KMT5A, KMT5C, KNL1, KNOP1, KNSTRN, KNTC1, KPNB1, KPTN, KRABD5, KRIT1, KRT15, KRT16, KRT17, KRT18, KRT36, KRT5, KRT6A, KRT7, KRT75, KRT8, KRT80, KRTAP4-2,
KRTAP4-6, KRTAP4-9, KRTAP5-6, KRTCAP2, KSR1, KTI12, KXD1, KY, KYAT1, KYAT3, L3HYPDH, L3MBTL1, L3MBTL2, LACC1, LACTB, LAMA1, LAMA2, LAMA3, LAMB3, LAMC2, LAMTOR2, LAMTOR4, LAMTOR5, LAPTM4A, LARGE1,
LARP1, LARP7, LARS1, LAS1L, LAX1, LBHD1, LCE3D, LCE3E, LCMT1, LCMT2, LCN2, LCP1, LDAF1, LDAH, LDB1, LDHD, LDLRAD4, LEKR1, LEMD2, LEMD3, LEPROTL1, LETMD1, LGALS1, LGALS4, LGALS9,
LHCGR, LHFPL5, LHFPL7, LHPP, LHX1, LHX9, LIAS, LIG1, LIG4, LIMA1, LIMCH1, LIMD1, LIMK1, LIMS1, LIN37, LIN54, LIN7C, LIN9, LINC03040, LINS1, LIPA, LIPH, LITAF, LLGL2, LLPH,
LMAN1L, LMAN2, LMBR1L, LMBRD2, LMF1, LMNA, LMNB1, LMNB2, LMNTD2, LMO2, LMO7, LNP1, LNX1, LOC100505841, LONP2, LONRF3, LOX, LPAR1, LPAR6, LPCAT4, LPIN3, LPP, LPXN, LRBA, LRCH4,
LRFN4, LRG1, LRIF1, LRIG2, LRIG3, LRP10, LRP2BP, LRP3, LRP6, LRPPRC, LRR1, LRRC2, LRRC28, LRRC40, LRRC41, LRRC46, LRRC47, LRRC49, LRRC57, LRRC59, LRRC61, LRRC71, LRRC8A, LRRC8B, LRRCC1,
LRRFIP1, LRRIQ3, LRRN4, LRSAM1, LRTOMT, LSG1, LSM1, LSM12, LSM14B, LSM2, LSM5, LSM6, LSM8, LTA4H, LTAP1, LTB4R, LTBP1, LTBP3, LTBR, LTC4S, LTN1, LTO1, LUC7L, LUC7L2, LUZP1,
LXN, LY6G5C, LY6K, LY75, LY96, LYN, LYPD5, LYPLA2, LYRM2, LYSMD1, LYSMD3, LYSMD4, LYST, LZTS3, M1AP, M6PR, MACROD2, MACROH2A1, MAD1L1, MAD2L1, MAD2L1BP, MADD, MAEA, MAF1, MAFB,
MAFF, MAFG, MAFK, MAGEB5, MAGEH1, MAGOH, MAGOHB, MAK, MAK16, MALSU1, MAML1, MAML3, MAN1A2, MAN2A1, MAN2B2, MAN2C1, MANBAL, MANEAL, MANSC1, MAP1LC3B, MAP2K3, MAP2K5, MAP2K6, MAP3K11, MAP3K12,
MAP3K14, MAP3K20, MAP3K3, MAP3K5, MAP4, MAP4K1, MAP4K5, MAPDA, MAPK1IP1L, MAPK6, MAPKAP1, MAPKAPK3, MAPKAPK5, MAPRE2, MAPRE3, MARCHF10, MARCHF3, MARCHF4, MARCHF5, MARCHF6, MARCHF7, MARCKS, MARK1, MARK2, MARS1,
MASP2, MAST2, MAST4, MASTL, MAT2A, MAT2B, MATCAP1, MATR3, MAU2, MAZ, MB, MBD1, MBD5, MBD6, MBNL1, MBNL2, MBP, MBTD1, MC1R, MCAM, MCAT, MCC, MCEE, MCF2L2, MCFD2,
MCL1, MCM10, MCM3AP, MCM4, MCM5, MCM6, MCM7, MCM8, MCMBP, MCPH1, MCRS1, MCTP1, MCTS1, MCU, MDH1, MDH1B, MDH2, MDM2, MDM4, MDN1, MDP1, MEAF6, MECOM, MECR, MED1,
MED10, MED11, MED14, MED15, MED17, MED18, MED19, MED22, MED23, MED24, MED26, MED30, MED4, MED7, MED8, MEF2A, MEIS1, MEIS2, MEMO1, MEN1, MEPCE, METAP1D, METRNL, METTL1, METTL13,
METTL15, METTL16, METTL17, METTL18, METTL25, METTL25B, METTL2A, METTL2B, METTL3, METTL6, METTL9, MEX3A, MEX3C, MFAP1, MFAP3, MFAP3L, MFAP5, MFF, MFN1, MFN2, MFSD11, MFSD6, MFSD8, MGAT1, MGAT2,
MGAT5, MGAT5B, MGLL, MGME1, MGRN1, MGST2, MGST3, MIA2, MIA3, MICAL2, MICOS13, MICU2, MIDEAS, MIDN, MIEF1, MIEF2, MIEN1, MIER1, MIF, MIF4GD, MIGA1, MIGA2, MILR1, MIMS1, MINDY2,
MINDY3, MINPP1, MIOS, MIPEP, MIR1915HG, MIS12, MIS18BP1, MISFA, MITD1, MITF, MIX23, MKI67, MKKS, MKLN1, MKNK1, MKNK2, MKRN1, MKRN2, MKRN2OS, MKS1, MKX, MLEC, MLH1, MLIP, MLKL,
MLLT10, MLLT6, MLX, MMAA, MMACHC, MMADHC, MME, MMEL1, MMP1, MMP14, MMP15, MMP24OS, MMP3, MMP7, MMUT, MND1, MNT, MNX1, MOB3A, MOB4, MOCOS, MOCS3, MOGS, MON1B, MON2,
MORC2, MORC3, MORF4L2, MORN1, MOSPD3, MOV10, MOV10L1, MPDU1, MPG, MPHOSPH10, MPHOSPH8, MPPE1, MPV17, MR1, MRE11, MRGPRX3, MRM1, MRM2, MRM3, MROH6, MROH8, MRPL1, MRPL10, MRPL13, MRPL18,
MRPL19, MRPL21, MRPL24, MRPL28, MRPL3, MRPL30, MRPL32, MRPL33, MRPL34, MRPL35, MRPL41, MRPL44, MRPL46, MRPL47, MRPL48, MRPL49, MRPL50, MRPL51, MRPL52, MRPL53, MRPL54, MRPL57, MRPS10, MRPS11, MRPS16,
MRPS18A, MRPS18B, MRPS18C, MRPS2, MRPS21, MRPS22, MRPS23, MRPS27, MRPS30, MRPS31, MRPS33, MRPS34, MRPS35, MRRF, MRTFA, MSANTD2, MSANTD3, MSGN1, MSH2, MSH3, MSH5, MSL2, MSMP, MSRB1, MSTO1,
MT-CO2, MT-CO3, MT-ND2, MT-ND3, MT1F, MT2A, MTA2, MTAP, MTBP, MTCH1, MTCH2, MTCL1, MTERF1, MTERF4, MTF1, MTF2, MTFR1L, MTFR2, MTG2, MTHFD1, MTHFD1L, MTHFD2, MTHFD2L, MTHFR, MTHFS,
MTIF2, MTIF3, MTMR11, MTMR12, MTMR9, MTNAP1, MTO1, MTPAP, MTPN, MTREX, MTRF1, MTRF1L, MTRR, MTUS1, MTX2, MTX3, MUC12, MUC20, MUL1, MUS81, MUTYH, MVB12A, MX1, MXI1, MYBBP1A,
MYBL1, MYD88, MYEOV, MYG1, MYH9, MYL11, MYL12A, MYL12B, MYL6B, MYLIP, MYNN, MYO10, MYO15B, MYO19, MYO1A, MYO1B, MYO1E, MYO5B, MYORG, MYZAP, MZF1, MZT1, NAA20, NAA35, NAA40,
NAA60, NAB2, NABP1, NABP2, NACA, NACAD, NADK, NADK2, NADSYN1, NAE1, NAGA, NAGK, NAGLU, NAIF1, NANOS2, NANOS3, NANP, NAP1L4, NAPA, NAPG, NAPRT, NARF, NARS1, NAT1, NAT9
